Organism: Homo sapiens
Source: Harmonizome dataset TISSUES Text-mining Tissue Protein Expression Evidence Scores
Set type: tissue
Association: protein-tissue associations from automated text-mining of biomedical literature
Measurement: association by text-mining

Genes (35):
ACP3, CTSK, SPP1, IBSP, OSTM1, TNFSF11, TNFRSF11A, TNFRSF11B, CLCN7, HMX2, CALCR, DSPP, CTSS, SIL1, ATP6V0A1, PTHLH, HLA-DRB4, PGM1, ITGAV, MMP9, PTH, IGF2R, MSX2, MITF, AMELY,
CALCA, AMELX, MCM8, JAG1, CSF1R, DNTT, DNAH8, GJB6, S100A9, CXCR2

Gene list: odontoclast
A large multinuclear cell associated with the absorption and removal of bone. It is cytomorphologically the same as an osteoclast and is involved in cementum resorption. (BRENDA Tissue and Enzyme Source Ontology, BTO_0002516)
